PRKDC
Homo sapiens, Harmonizome dataset MSigDB Cancer Gene Co-expression Modules

protein kinase, DNA-activated, catalytic polypeptide. This gene encodes the catalytic subunit of the DNA-dependent protein kinase (DNA-PK). It functions with the Ku70/Ku80 heterodimer protein in DNA double strand break repair and recombination. The protein encoded is a member of the PI3/PI4-kinase family.[provided by RefSeq, Jul 2010] (NCBI Entrez Gene Database, 5591)

Link: http://www.broadinstitute.org/gsea/msigdb/cards/MORF_PRKDC
Set type: co-expressed gene
Association: gene-gene associations by co-expression of genes across collections of microarray samples
Measurement: gene expression by microarray or RNA-seq

Genes (190):
DIAPH1, TCP1, RAD23A, PSMA1, EIF2S2, HMGN4, TCOF1, PSMD2, IDH3A, SLBP, NUDT1, BUB1B, CTDNEP1, VARS1, ANAPC5, SMARCC1, SEPTIN7, CCT5, DNMT1, SCARB1, THOP1, PRPF8, IMMT, NUP188, TM9SF2,
BRD8, NUDC, POLR2A, SHMT2, GNG5, CS, XRCC5, PRKDC, LRPPRC, PABPN1, XPO1, YARS1, PRPF31, PLPBP, HCFC1, ANP32A, TXLNA, WDR18, MCM3, PDHB, SNRPA, MRPS27, SRRM1, SNRNP200, ATXN10,
TUBA3C, ZBTB35, DDX46, UPF3A, USP1, CNOT1, GTF2A2, PWP2, GPN1, ALG3, MMS19, RNPEP, EI24, NUP62, MLEC, PRPS2, ABCF1, XPO7, STARD7, NONO, VDAC3, HNRNPR, NSD2, XPO6, HNRNPL,
EIF1AX, YWHAQ, AATF, RPN1, GNL2, ESD, LSM2, USP14, ILF2, ARIH2, ACTL6A, DNAJC8, CDKN2C, RPIA, HNRNPU, SEC63, MRPS18B, EPRS1, TRIP13, ARID3A, RAD54L, TREX2, MZF1, DDX19B, RUVBL2,
EIF3I, NAGA, BAZ1B, ZWINT, DDB1, PGM1, DKC1, PABPC4, DCTD, GNB1, MTREX, CHAF1A, GOT2, CAMKK2, MCM2, PDIA3, ATP5PO, CAPZA1, KHSRP, PPIE, RUVBL1, ANKRD17, RRM1, GPAA1, SREBF2,
TXNL4A, LBR, DFFA, CEBPZ, PDXDC2P-NPIPB14P, AFG3L2, SSRP1, SSBP1, DDX18, CDC7, HADH, CDK2, KHDRBS1, AK2, DNAJC11, ZPR1, TYMS, POM121, GARS1, PKMYT1, MCM6, TIMM17A, IFRD2, NAE1, NSUN5P2,
SAFB, LANCL1, TNPO3, BMS1, SSB, DUT, CDK11A, MCM5, RFC4, VDAC2, BMI1, SRPK1, PTDSS1, PPP1CC, DEAF1, HNRNPD, BUB3, PSMD3, FH, HDAC2, CCT4, TFAP4, AKR7A2, MARS1, DDX39A,
HNRNPA2B1, MCFD2, PIN1, TRRAP, CDC16, RPA2, NPM3, TCEA1, CAD, MTCP1, IARS1, TFDP1, TARS1, COQ9, ATP5MC3
